Organism: Homo sapiens
Source: Harmonizome dataset HPO Gene-Disease Associations
Set type: phenotype
Association: gene-phenotype associations by mapping disease genes to disease phenotypes
Measurement: association by data aggregation

Genes (436):
PEX3 TCTN2 SHOC2 SEC23A ZEB2 NALCN PAX6 FKRP CC2D2A PRKAR1A BRAF TMEM237 AP4M1 SIX3 SMAD4 ARL13B SLC12A6 A2ML1 AMMECR1 ADGRG1 LAMA1 NDUFS3 SNRPN FBN1 TRIM37
EVC2 TWIST1 CYFIP1 DPP6 NAGA ADSL NDUFAF2 PEX2 ABCC8 DHCR24 RAI1 FANCI PEX13 TBL2 KIF21A BBS10 NDUFAF1 FLII VLDLR CHRNA7 PEX6 PEX14 LYST SALL4 NDUFA11
SLC16A2 NSUN2 JAG1 ROR2 MAP2K1 SLC9A6 CLDN16 CTDP1 FA2H SLC6A8 ZNF592 SLC38A8 CYP1B1 MTRFR NEXMIF SMARCB1 GJB6 TBX2 SOS1 CDKL5 PHOX2B NRAS RECQL4 ZDHHC9 BBS12
PORCN NSD1 LAMB2 UFD1 EFNB1 PROKR2 DHCR7 FANCG GMPPB ATM MKS1 FANCD2 OFD1 KDM6A COL2A1 TCF4 PIEZO2 ZBTB16 TFAP2A SMC3 SLC25A4 TCOF1 ERMARD PTEN TCF12
DKC1 ATOH7 KRAS NSD2 CDH3 LETM1 TYR SATB2 CHD7 MED12 HSPG2 HESX1 CRYAA ALG11 NPHP1 GK NDP ASCL1 FANCB CHRNE LRPPRC SIL1 FMR1 SIM1 MAGEL2
COL11A2 EPHX1 ERCC4 KCNE5 NBAS DDHD2 SOST MYH3 FANCF ATP2B3 CA8 SOX11 DCN ATRX GTF2IRD1 POMT2 GRM1 COL4A1 CYB5R3 AHI1 NHS ERCC8 GP1BB NDUFB9 FOXRED1
DPM2 PEX19 NDUFV2 ACOX1 NDUFA1 LRIT3 PIGT SLC6A19 RMRP CEP41 SOX2 PIGL NDUFS2 HRAS KMT2A AP1S2 CAMTA1 ALG6 LIMK1 GMPPA LARGE1 SEMA3E TBX4 TMEM216 SLC45A2
CHST14 SLX4 UBE3A RAD21 HSD17B4 FGFR1 ALDH18A1 TMEM98 KANSL1 FANCE GDF5 OCA2 L2HGDH CSPP1 KDM5C PHOX2A MCOLN1 PAX3 FANCA DDOST TMEM231 AKT1 PEX10 NDUFS4 NRXN1
POMGNT1 AGK SETBP1 SUFU CD96 PALB2 BCOR SHH BRIP1 FANCC ASXL1 RPS19 NIPBL TMEM138 CLIP2 SKI ANKRD11 B3GALNT2 NDUFS6 TUBGCP6 MC1R TMEM67 CHAT PQBP1 IFT27
WNT5A TMEM126A TYRP1 CREBBP BRCA2 ABCB7 RET EOGT LZTFL1 MECP2 COL11A1 HOXB1 SOBP SRCAP MITF ORC1 ARL6 MID2 TGFBR1 SNIP1 ADAT3 POLR1C GBA1 UBE3B SH2B1
ELN ACADSB DGUOK SMARCE1 RPGRIP1L ZNF423 TUBB3 RBM8A HMGB3 FGFR2 INPP5E PEX26 BEST1 FGF3 HERC2 FGD1 PITX2 FLNA GPR179 DLG3 YAP1 KCNJ13 BBS5 ALDH7A1 RAPSN
HOXA13 TWIST2 POLR1D NDUFB3 BBS7 AP3B1 BBS9 GTF2I NDUFAF5 ARX ALG3 UBA1 FANCL ZC4H2 B3GAT3 KMT2D B9D1 ATR TGFBR2 OPHN1 VPS13B GABRD LIG4 NDUFAF4 LEMD3
ELOVL4 PDE6D CHN1 BBS2 BBS1 NDUFV1 DMPK KIF7 MKKS FOXL2 TCTN3 BCAP31 CEP290 CRB1 ERLIN2 NDN NOTCH1 MPST MBD5 L1CAM ABHD5 SALL1 SLC2A10 KCNAB2 KCNV2
SMARCA4 AHDC1 MFN2 ATP6V0A2 PTCH1 PAX2 UBR1 CHMP1A FGF14 FANCM PLA2G6 NFIX DPM1 CLP1 ARID1B NSDHL DPAGT1 KRT74 CEP83 PEX11B PEX5 NOG ARHGAP31 IKBKG NR2F1
GPR143 SETX TCTN1 TRIM32 LBR PTPN11 BAZ1B NDUFS1 COLEC11 ATP8A2 MFRP SLC17A5 CASK RBPJ HHAT PMM2 LPAR6 DOCK6 PTCH2 TGFBI TRAPPC11 WDPCP BBS4 NELFA KRT71
MYO5A PRDM16 ATP10A FKTN KAT6B OPA1 FGFR3 MUSK RIT1 ACO2 ARVCF CHRNB1 DHODH CPLANE1 TBX1 ALX4 GLRB LIPH MEF2C COG8 HIRA CHRNG RAD51C WFS1 OTX2
POMT1 MTFMT HSPD1 OCRL ERCC6 TTC8 EVC MAP2K2 COL18A1 PRPS1 SUCLA2 RAF1 SOX3 RFC2 PEX12 ACSL4 NDUFAF3 TMCO1 COMT WDR81 NUBPL TTI2 TREX1 PEX1 SMC1A
YARS2 ERF HDAC8 EMX2 ARID1A GJA1 SHANK3 TFAP2B EZH2 PRSS12 PEX16

Gene set: abnormal conjugate eye movement
Any deviation from the normal motor coordination of the eyes that allows for bilateral fixation on a single object. (Human Phenotype Ontology, HP_0000549)
Link: http://compbio.charite.de/hpoweb/showterm?id=HP:0000549
